# DEAFNESS, AUTOSOMAL RECESSIVE (disorder)

Organism: Homo sapiens
Source: Enrichr library DisGeNET
Set type: genes associated with a disease
Resource: https://www.disgenet.org

Genes (35):
ATP6V1B1, BDP1, CABP2, CDH23, CLDN14, CLIC5, COL11A2, DCDC2, DMXL2, EPS8, ESPN, GIPC3, GJA1, GJB2, GJB3, GJB6, GRXCR2, HGF, MYO15A, OTOA, OTOF, OTOG, PDZD7, PTPRQ, RIPOR2,
ROR1, S1PR2, SLC26A3, SLC26A4, STRC, TFF1, TMEM132E, TMPRSS3, TMPRSS4, WHRN
